GO term: amphisome
Species: Rattus norvegicus
Database: Gene Ontology annotations
Description: Intermediate organelles formed during macroautophagy through the fusion between autophagosomes and endosomes.
Identifier: GO:0044753
Parent terms: is a autophagosome
Child terms with annotated genes: amphisome membrane (11)
Aspect: cellular component
Evidence codes: IBA biological aspect of ancestor; IEA electronic annotation; ISO sequence orthology

Genes annotated directly (2):
- Lrrk2 (leucine-rich repeat kinase 2): located in, IEA; ISO
- Sqstm1 (sequestosome 1): is active in, IBA | located in, IEA; ISO

Further genes annotated to more specific terms (11):
- Chmp1a (charged multivesicular body protein 1A)
- Chmp1b (charged multivesicular body protein 1B)
- Chmp2a (charged multivesicular body protein 2A)
- Chmp2b (charged multivesicular body protein 2B)
- Chmp3 (charged multivesicular body protein 3)
- Chmp4b (charged multivesicular body protein 4B)
- Chmp4c (charged multivesicular body protein 4C)
- Chmp5 (charged multivesicular body protein 5)
- Chmp6 (charged multivesicular body protein 6)
- Chmp7 (charged multivesicular body protein 7)
- Ube2m (ubiquitin-conjugating enzyme E2M)
